Organism: Homo sapiens
Source: Harmonizome dataset Pathway Commons Protein-Protein Interactions
Set type: interacting protein
Association: protein-protein associations from low-throughput or high-throughput protein-protein interaction data
Measurement: association by data aggregation

Genes (1483):
RPS20, SLC2A1, NXF1, RPLP0, RRS1, TMED2, MRPS34, ACACA, RPL18A, ZBTB7C, VARS1, NCBP1, KPNA5, GOLGA2, PSMB2, GAR1, SRP68, UTRN, ANXA2, PRDX1, SEPTIN2, RBM12, SSBP1, CLTCL1, KRT2,
PSMB1, RAC1, PCNA, ALYREF, MED16, TLN1, EIF2S3, TNK2, FHOD1, UPF2, NOP56, EXOSC2, RBBP5, LMNB1, CCT6A, CCNB2, TGM2, NQO2, SNRNP70, TIMM50, CSNK2A1, MAGEE2, MAX, CPSF3, KRT80,
UBE2NL, PRKAB2, MAP2K4, EIF3C, DOCK7, RPL11, RXRB, SSB, PCBP1, ERCC6L, EIF5A2, GSTK1, UBE2S, CAP1, CSNK1A1, STMN1, CAPN1, TNPO1, DNM2, PDHB, SDHA, FDFT1, SRSF11, AAK1, VIM,
GCK, PSMB5, SYK, PCMT1, IGHG1, RBM12B, ACSM3, IPO9, INTS8, RPS18, TUBGCP2, GTF2I, YWHAG, RFC4, NCBP2, AFDN, LDHA, SRSF9, ARG1, HNRNPA1, STAT3, MAD1L1, EIF5A, HMGB1, MKI67,
RPL5, SLC25A6, ATG4B, PPP2R1A, DDX39A, USP39, RAD50, CAD, BUB1B, MRE11, PSMD2, SACK1H, DCTN2, RTRAF, RPL24, HBG1, HACD3, EPRS1, RPS21, NECAP2, MAP1B, TTLL12, DDX6, ANAPC1, KLB,
RPL38, CALCOCO2, RPLP2, SMARCA5, VPS28, AP2A1, NTPCR, APOB, SNRPA, CCT7, PSMD4, PRPF3, UPF3B, ZNF638, MYC, KRT15, CAMK2D, SSR4, ARFGEF2, SIN3A, PRKCD, RBM17, KAT8, IST1, PHAX,
NCOA3, USP20, MAT2A, IGF2BP1, CAT, NUP210, SUB1, ERH, F8, SCAF8, GAK, TOMM34, RRP7A, DYNLL1, HNRNPH2, EEF1A1, BRD4, MSH2, SMC1A, RAVER1, MACROD1, PCBP2, NEK1, MARS1, SNRPG,
PELP1, ANXA1, EXOSC10, MAP1A, H2BC21, NDUFA2, RRBP1, ALB, BAG4, EEF1D, PPT1, KHSRP, PDCD10, ETF1, ITPK1, EIF3A, HADHB, SNAPC4, ACOT8, KPNB1, EIF4A1, G3BP1, PIGK, SMAP2, STAT5B,
EIF4H, ESYT1, DOCK5, TMED10, TCP1, TBKBP1, CACYBP, TAF1, DYNC1LI2, ITGAV, SHROOM3, ALDH3A2, U2AF1, HDAC9, SRSF4, VCAM1, DDX41, TUBA4A, RPS23, JUP, IARS1, AP2A2, UBE4A, RPS19, RAB11B,
MELK, TUBB6, LDHB, CPSF2, SIPA1, THOC2, BCAS2, FYCO1, SLC25A3, EPB41L3, PDCD5, HSPD1, IPO4, GPS2, TRMT1L, ARGLU1, SRSF1, ZYX, OXSR1, ZC3H11A, MAP3K11, PRKAR2A, CTSH, MARK3, IRS4,
PRMT1, YEATS4, NCAPH, RPL18, HELLS, MCCC2, SRSF10, IQGAP2, BEND5, SF3A2, PPM1D, AHNAK, CLTA, S100A9, H1-4, PRRC2C, MYH10, CTNNA1, STAU1, COXFA4, VPS36, HEBP1, PPIA, EPN1, DDX5,
PRKAG2, NUP93, HBG2, HSPA1L, RBM22, HBZ, CTNND1, GSK3B, RNH1, BRD2, RPL37A, IDS, ABCD3, PA2G4, CNN2, SMARCA4, PFN1, NRG1, LARP4B, CSNK2A2, FANCD2, TRIM41, RUVBL2, EHD1, TAGLN2,
PSMA1, SRSF3, G6PD, HSP90AB2P, IQSEC1, STK4, CLIC5, FOS, GFAP, RPL23A, VPS35, SEPTIN9, RPS6KA6, PLEC, CCT5, RPL27A, POLD1, PSMG1, AGFG1, ATP5F1C, RBM8A, HNRNPU, RPS14, KPNA4, NAA38,
NUP155, BID, TUBB4B, PFKL, PARVB, PDPK1, GNB3, LRRC47, DNAJB1, RPN2, NUP188, DSC1, ANP32A, CFL1, RFC3, MCM4, PDAP1, PSMA6, BZW1, PUM1, HBE1, C1QBP, POLR2C, BRD7, GANAB,
KEAP1, SNRPD3, MED12, SUPT5H, STK24, ZCCHC8, PUF60, UPF1, RPL15, ERCC1, NUP62, EIF3B, HNRNPA2B1, EIF3L, ABCF1, PSMD13, RPN1, FOXK2, HK2, FAU, HSP90AA1, EEF1E1, MEMO1, PDCD6, ALDH1B1,
EPS15, MLEC, GRWD1, RING1, DDX3X, KRT6B, DGAT2L7P, AK2, EIF5, AIFM1, MOV10, PSMC2, RBM3, KPNA1, CD2AP, MAP7, PRKCB, SSRP1, ARCN1, TFAM, ADNP, MSN, TP53BP1, DENND3, QARS,
CNOT1, LGALS3BP, CSNK2B, TOP1, NDC80, PTGES3, IGF2BP2, EIF4A3, GEMIN7, SAR1A, AURKB, HTT, NAP1L4, RPA2, PSMC1, DNAJC10, PTPN11, TFRC, NDUFA5, PTBP1, SFPQ, CIZ1, UBL4A, ELAVL1, DFFA,
TBK1, IPO5, NIPSNAP2, HNRNPL, KHDRBS1, SRRM1, ILF2, AARS1, SUMO2, CKB, RFX5, MCM3, STK33, ATP5F1A, ASNS, MAP3K4, CSTF3, CCT2, CYCS, SMARCE1, ABCF3, EEF1G, RPLP1, COPA, CLIC2,
SF3B4, DDX1, AFG2A, VCP, NPM1, TNFAIP2, RANGAP1, AHCY, ACTC1, EPB41, ANAPC7, RPL31, CDK3, DHX8, CLIC1, KRT1, MYL12B, PSMC3, SCRIB, PFKP, CELF2, AP1B1, NIPSNAP1, RARS1, SNRNP200,
MACROH2A1, MARK1, ACO2, CHD8, COPS5, SEC31A, UMPS, DOCK8, NIP7, STOM, UNC45A, HSD17B4, NUF2, SQSTM1, TMPO, ANKRD17, BUD31, ASAH1, NOP2, MRPS6, NUP107, VPS51, SRSF2, TKT, FASN,
TPX2, QKI, WDR33, CNOT10, DYNC1I2, ATAD3A, ST13, DHX9, VASP, ZC3HC1, MYL4, EEF2, EIF5B, RPL7, INTS3, CAPG, EIF3K, PSMB3, RSL1D1, PPP2CA, ARPC4, XRCC6, MATR3, NAA15, COPG2,
COPB1, COPG1, PTBP3, SLC3A2, PML, LRRC1, SMC4, AIMP1, SMCHD1, SNAP23, FIP1L1, ACTB, CDC23, BUB3, VPS26A, STX4, TUBB, RPS24, DMAP1, NELFB, HNRNPH3, LRRK2, PKN1, PTK2B, SENP3,
DHX38, IK, GOLGB1, UBE2N, ENO1, HSD17B10, MYH9, PTBP2, MRPS14, NSMAF, PCGF6, NUP153, RAD18, EEA1, PPFIA1, FEN1, STRAP, DNAJC7, ATP2A2, RAP2B, CPNE1, ZRANB2, UBE2M, CLNS1A, IDI1,
SPTAN1, RPSA, ATP5ME, NARS1, EPS8L2, SIRT7, MYBBP1A, CDC27, BRD8, RAB5C, RPL10A, CSTB, MAGOH, PFDN2, LIMA1, FAF1, ATP5PO, RPS26, NUP50, PICALM, EIF2D, RPS28, MBNL1, GCN1, RALY,
LRWD1, DST, AGO3, KIDINS220, RBM7, RAC2, ROCK2, RPL8, MTA2, LRRC59, TNRC6B, PPIH, SAMHD1, NDUFS1, KRT75, ARL2, PARP1, CBL, RPL23, YWHAH, RCC2, KRT27, LSM3, MTAP, THAP1,
MCM6, MVP, GYS1, TGM3, SEC24B, PRP4K, PLOD3, TFG, U2SURP, AKR7A2, TXN, MRTO4, TRUB1, ATP6V1B2, DDX39B, RIF1, YTHDF2, FBL, NUP98, RAN, CLASP1, INTS6, RPL12, HSPA7, CTPS1,
VAMP8, NFKB1, EHD4, H1-1, SMN2, IPO7, ANAPC2, RBM15B, SGPL1, RASSF1, OAT, KRT9, KARS1, CWC15, HADHA, SIK2, ZW10, KRT14, RPL21, AGO1, ITGB1, AGO2, RBM45, RPS15A, ARHGEF1,
RPS29, SDHB, UBE2L3, RNF32-DT, KRT7, PPID, SPTBN1, HSPG2, PRKDC, POLR1C, IPO8, RPS6KA4, HP1BP3, BCLAF1, PSMC4, EIF4G2, GMDS, PHGDH, TWF1, TARS1, ENO2, DLST, BAZ1A, MAP1LC3A, TUBGCP4,
ACTA2, TAF5L, RCBTB1, CLTC, PSMA5, NUMA1, KTN1, DARS1, IFI16, RPL28, KIF21A, AKR1C1, PRPF39, LCP1, CHTOP, EIF3I, LGR4, DNAJA1, DIAPH1, PURA, FLOT1, TTC9C, XRCC5, CHMP4B, YBX1,
HNRNPC, ILK, FERMT3, EXOC4, MAP1S, EXOC7, TANK, SUMO1, DAP3, RPS10, DDR1, H1-5, SNW1, DYNC1H1, LRPPRC, ARF5, MED12L, CALR, YWHAB, EIF4G1, PAK4, COPE, UBN1, GDI2, SRSF5,
SET, KDM1A, KPNA2, KRT18, PDLIM5, YBEY, CAVIN1, PRKAG1, PRKAB1, PYCR1, RPS12, CCT8, TYMS, ACTN4, ARID1A, HIP1R, CSE1L, SF3B2, H2BC11, RPL30, RBBP6, KIF2C, GABARAP, FERMT1, PRPS2,
PPP1CA, MYL6, DAB2, LYPLA1, HSPA12A, FANCI, PCGF2, CCNT1, RBM14, RTCB, ANLN, FLNC, HNRNPR, VPS33B, PSMA7, OLA1, RPS8, SERBP1, GNAS, NCOR1, TUBA3C, SMARCD1, SCYL2, DLD, NCAPD2,
LENG9, NOP58, MTREX, MAP4, EIF4E, ARHGEF2, HIC2, MTA3, SNX3, FUS, CDC16, NSUN5, EWSR1, EBNA1BP2, SRP72, LRRC40, PSMA2, NBN, STK3, H3-4, SEC61B, HSPA6, RPS6KA3, FUBP1, THOC6,
DEPDC7, CHD4, HNRNPA3, ENAH, IQGAP1, LSM12, HMGA1, PRKCI, NDUFS3, RAB7A, PRPF8, LYPLA2, MAP7D1, KPNA3, FLNB, RPL13, HNRNPH1, PNP, TRIM21, SMAD2, SF3A3, SRSF6, SMARCAD1, ZNF326, DDX19A,
HBA2, SYNCRIP, SNRPF, CPSF7, NQO1, SUGT1, CAPZB, CCT3, VPS33A, RPS6KB2, HUWE1, APOBEC3C, RPL14, LARS1, NSF, PPIL1, RRP1, MED4, GPRC5A, CTSD, ATP5F1B, RPS7, HNRNPUL1, YLPM1, ARF6,
ACTL6A, HNRNPK, KRT8, CKAP5, FN1, PGAM5, YWHAQ, GALK1, NSUN2, KRT31, S100A7, DDX20, USO1, CCNB1, TUBA1C, MYCBP2, GATAD2A, PABPC4, LRBA, AIMP2, APOBEC3B, KLHL12, KIF11, RNPS1, PRDX2,
SNRNP40, SLC25A13, PARVA, NAT10, GSN, EIF3H, NF1, NCOA5, SRRM2, KRT5, NUP214, SRP9, CDC40, MAPRE1, ILF3, PFKM, DDX18, DECR1, UBAP2L, PSMA3, FLNA, ITGB4, ACTBL2, STON2, H2BC12L,
STIP1, HEATR1, TECR, EIF3E, GTF3C2, KANK2, U2AF2, TRAP1, EIF2B4, SRRT, SF1, EMG1, GSK3A, RPS5, IGF2BP3, HNRNPCL1, TRA2A, RPL27, TUBG1, PRDX6, CDK9, POFUT2, AZI2, VDAC1, UCHL5,
MAP2K7, HSPA8, RPL36, APOE, TMED9, HSPA1B, NFKB2, SNU13, TCERG1, STRBP, SRPK1, EIF3F, HSPA4, TPM3, ARFIP1, SEPTIN7, DIDO1, DDB1, SLBP, RBMX, RPL22, SNRPB2, CHERP, CUL1, TSG101,
CNOT3, DRG1, PHB1, SMC2, IMMT, RNF17, DDX17, RPS27, PRPF4, TMEM160, PPP1CB, SNRPD1, CHEK1, MTHFD1, TIAL1, PNN, APRT, LYZ, HMGB2, RUVBL1, PRMT5, CNOT12, XPO5, TARDBP, GART,
SRM, DAZAP1, MSH6, RPL29, NACC1, ATG3, RBBP4, SF3B3, USP24, RCOR1, BUB1, LASP1, GEMIN4, ACP1, ATXN2L, LONP1, CIRBP, SUPT16H, WRNIP1, GNB1L, SEC23B, POLR3E, NACA, PSMD3, PGK1,
SEC22B, CLTB, UBA5, PSMD1, PIN1, ACLY, MARK4, PLOD1, GTPBP1, ATG7, SDCBP, PSTPIP2, PSMB4, KRT19, HDAC2, USP10, VDAC2, TRIP13, PKM, GSTO1, GEMIN6, PSMC6, SETX, EED, HBS1L,
H2AC1, NAPA, MRPL13, BMP2K, HSP90AB1, SIK3, EPPK1, TNK1, SEC24C, SAP18, RCC1, RPS6, PSMA4, EEF1A2, GLRX3, COPB2, PHB2, INPPL1, TIA1, FBXO22, EMD, TNIK, KIF4A, MAD2L1, KRT17,
DTYMK, KYAT3, CORO1B, MRPS23, MCM2, AURKA, SART1, H4C6, HSPA5, NEK9, ESYT2, PDCD6IP, RPS13, MAPK14, ACTR1A, CAPZA1, PCM1, GNL3, ACTR3, ORC2, SMC3, PABPC1, IMPDH2, ELP1, TRRAP,
HDAC6, ACIN1, PMVK, YWHAZ, SRI, RAD17, SRSF7, ACOT13, EZR, KRT71, NDUFV2, CAMK1D, CPSF1, SHC1, EXOC5, BTAF1, GTF2B, SARS1, RPS16, NIPBL, NEK7, AMPD1, GRB2, CENPF, HAUS7,
HLTF, GNAI3, HSPB1, GCKR, DYNC1LI1, ESD, PHC2, TUBA1B, CARD10, FOXK1, PRPF19, MPP1, MDH2, PRPF6, KRT77, MIF, DNAJC13, CDC37, ULK3, SNUPN, TUBB1, LIMS1, MRPL43, TMOD3, LMNA,
TUFM, EEF1B2, SNRPB, PIK3R2, SNRPA1, PRKACA, MYO15B, HNRNPAB, YES1, ERAL1, ACOX1, POLR1A, EIF4A2, GULP1, CHD1L, RPS17, RPL13A, SART3, SFI1, STAG2, LAS1L, NONO, CBX3, PAICS, LARP1,
EIF2S1, KRT78, RPS11, H1-10, FLII, GABARAPL2, SEC61A1, PSMD11, NUDT21, AP2B1, PPL, COASY, LGALS1, TRAF6, FAM120A, MARK2, PSMC5, NRF1, EHMT1, SMARCC1, ADAR, SF3B1, HNRNPM, XRN2, HNRNPUL2,
MYO1B, PRKAA1, NAP1L1, SMARCC2, RPS15, KRT6A, AP2M1, SERPINB12, RPL6, DNM1L, GTF2E2, SNX12, PRKCSH, RPS3A, ANP32B, RANBP2, YAE1, PRKCA, GSTP1, HDAC1, RFC5, UBR4, TANC2, RPS4X, CDK1,
ERLIN2, RNF2, EDC4, ETV6, TUBB2A, FUBP3, TK1, RFC2, PDIA6, CAND1, EIF3G, RPS25, IKBKE, BMI1, COL8A1, ALDOA, ITGA5, UBL5, RPL4, BOLA2, ADAMTSL4, HTATSF1, RPL17, PSMD12, INTS1,
NUDC, NDUFA9, DDX42, SRBD1, HNRNPDL, KRT4, SAFB2, SEH1L, CBX7, ECT2, COMT, H2BC13, DDX19B, S100A8, GALE, MACF1, CHCHD3, HRAS, CAMK2G, STAB1, NIBAN2, H2AZ2, BCAP31, MCM7, STXBP3,
ELF2, TUBGCP3, SRP14, SF3A1, RPL10, VAPA, EXOC2, MET, PKN2, SSUH2, NUAK1, HIRA, ORC3, BZW2, PTPN23, RANBP1, PRKAA2, AKAP8, MRPS11, PDIA4, RBM39, MRPS22, SPEN, RPA1, TLN2,
CAMKK2, RNF130, SEC23A, KRT13, KRT24, RPS2, BAG6, CAPNS1, NUP205, PDXK, USP15, RAD21, CDC5L, SYMPK, MAPK1, HNRNPF, HNRNPD, BYSL, POLR3D, ECPAS, HSPE1, PIM1, CYP2C8, CNBP, UCK2,
PAFAH1B2, SLC25A1, ACAT1, DDX47, SNRPE, EIF6, BROX, PRDX3, VCL, RAB10, SURF4, FARSB, RPS6KA1, GEMIN2, CDKN2AIP, DSP, MPP2, MAPK8, DSG1, XPO1, PSMG2, RBBP7, KANSL1, RACK1, MDM2,
ATP1A1, RAP1B, CKAP4, KRT73, GLUD1, SPECC1, ANKHD1, GMPS, GSDME, HSPH1, ANXA7, NHP2, DCD, PSME3, ACTR2, IGF2R, CPSF6, LTV1, PEF1, RBM4, STK10, SRPX, TUBB3, ITGA4, CDC73,
FKBP4, EGFR, ANXA11, HRNR, GAPDH, VTA1, PRCC, PLRG1, FSCN1, RAE1, RAB35, ATG4A, EFTUD2, CORO1C, SNRPD2, DCAF7, DIMT1, MRPS28, GEMIN5, FLG2, CRKL, BAG2, WDR18, KNL1, CHMP2A,
DDOST, RPL35A, RBM15, SAFB, PI4KA, IQCB1, CAPRIN1, PLK1, NUCLEOLIN, UBA52, MTHFD1L, AGRN, NAPG, PDLIM7, RSU1, RPL7A, SREK1, TRIM28, NME1, PPP1CC, LAMB2, TBL1XR1, EIF3D, SPR, RASSF5,
SRP54, PRPF38B, RFX1, PCNT, HSPA4L, AP2S1, TTN, GTPBP4, RPL3, YWHAE, HDLBP, RPS9, APC, PAFAH1B3, DHX15, SLC25A5, FLOT2, CDK2, GTF3C5, TAF15, HSPA9, C18orf32, DLAT, LMO7, PSMB6,
MDN1, RBMXL2, CDC20, RPL32, RPL35, DDX21, FER, MRPL19, DHX30, THRAP3, RACGAP1, NEK6, CHLSN, MCM5, KRT16, CCT4, PDHA1, KRT10, UBC, PELO, PCLAF, ARPC3, RPL19, HSP90B1, SND1,
RPS3, SNRPC, ABCE1, SNX2, CLINT1, PPA1, SMARCB1, HNRNPA0

Set: TPR
translocated promoter region, nuclear basket protein. This gene encodes a large coiled-coil protein that forms intranuclear filaments attached to the inner surface of nuclear pore complexes (NPCs). The protein directly interacts with several components of the NPC. It is required for the nuclear export of mRNAs and some proteins. Oncogenic fusions of the 5' end of this gene with several different kinase genes occur in some neoplasias. [provided by RefSeq, Jul 2008] (NCBI Entrez Gene Database, 7175)
Link: http://www.ncbi.nlm.nih.gov/gene/7175
